Set: Mouse Motor Cortex-cross-species cluster-Astrocyte 2
Species: Mus musculus
Database: Enrichr library Azimuth 2023
Set type: marker genes of a cell type
Resource: https://azimuth.hubmapconsortium.org/

Genes (9):
- Dtna (dystrobrevin alpha)
- Msi2 (musashi RNA-binding protein 2)
- Htra1 (HtrA serine peptidase 1)
- Gpc5 (glypican 5)
- Plpp3 (phospholipid phosphatase 3)
- Wdr17 (WD repeat domain 17)
- Acsl3 (acyl-CoA synthetase long-chain family member 3)
- Gabrb1 (gamma-aminobutyric acid type A receptor subunit beta 1)
- Slc1a3 (solute carrier family 1 (glial high affinity glutamate transporter), member 3)
